Organism: Homo sapiens
Source: Enrichr library Rare Diseases AutoRIF ARCHS4 Predictions
Set type: genes associated with a disease
Resource: https://amp.pharm.mssm.edu/geneshot/

Genes (200):
TMEM151A, PTGDS, FBXL16, DBNDD2, SLC6A1, HAPLN2, RBFOX1, CPLX2, CABP1, KCNA2, DTNA, HIPK2, FMNL2, SV2B, DHCR24, PACSIN1, GRAMD1B, CA11, DNAJB2, SYT1, HCN2, PNMA8B, RUNDC3A, KIF5A, CHN1,
ERMN, PKP4, SYP, STX1B, SCN2B, TMEM144, CHST1, MAG, FAIM2, HSD11B1, INHA, PRKCZ, SRCIN1, PRRT1, CEND1, OPALIN, GNAO1, MOG, RBFOX3, MOBP, SLC47A1, QDPR, BRSK1, ATP1B2, SPTBN4,
DLGAP1, CAMK2N1, PRKAR1B, SEPTIN4, SLC22A17, KCNC1, GABRD, NFASC, RAPGEF5, TMEM235, FAM131B, SNPH, NCS1, CREG2, CHRM1, TMEM59L, B3GAT1, KCNJ9, GLDN, CERCAM, KCNJ4, SNCB, CALM1, DIRAS2, PSD,
AGAP2, SLC8A2, CHD5, RAB3A, CASKIN1, VSNL1, ADGRB2, TTYH2, SLC17A7, CNP, CAMK2A, TMOD2, VAMP2, LGI3, TPPP, DAAM2, SEC14L5, APBB1, EPB41L1, PAQR6, CPLX1, ATP1A3, PPFIA4, NRGN, APLP1,
SLC6A7, DOCK3, FAM163B, LONRF2, CLDND1, CLIP3, SLC12A5, CNTNAP4, IDS, AQP4, CAMK2B, IQSEC3, MTURN, PLEKHH1, GPRC5B, KIAA0513, MAPK8IP2, TUBB4A, PLP1, CDK18, ADAM11, RAPGEF4, MAPT, PREPL, CARNS1,
DNM1, MAP6D1, CADM3, KIF1A, UNC13A, DLG4, CNDP1, PHF24, NCDN, NRXN2, SYNGR1, PPP2R2C, ASPNAT, DLG2, SYN2, RAB6B, SNAP25, ABCA2, THRA, SLAIN1, KCNQ2, HPCA, RPH3A, SLC6A17, HPCAL4,
STXBP1, PRR18, SLCO1A2, MAP1A, FGF1, MYRF, PRND, GABBR1, GRIN1, KCNH3, RASGRF1, DNAJC6, ARNT2, LYNX1, TTLL7, LMTK1, ADORA1, ZNF365, NDRG2, PDZD4, TP53INP2, PEX5L, GPR37, NDRG4, OLFM1,
C3orf36, SLC1A2, ARHGEF4, SNAP91, TEF, NAPB, KCNT1, SYN1, RP5-1187M17.10, AK5, MAPK8IP1, PHYHIP, TMEM151B, RIMS3, SCAMP5, SYT11, KCNJ10, NPTXR, ATP2B2, ATP2B3, CCK, BSN, PLEKHB1, GAS7, SCD5

Gene set: 8p23.1 duplication syndrome
